PRIMAQUINE
Homo sapiens, Probes & Drugs

Targets (41):
- ABCB11 (ATP binding cassette subfamily B member 11): biochemical pActivity 4.28; cellular pActivity 4.49
- ADORA3 (adenosine A3 receptor): biochemical pActivity 4.83
- ADRA2A (adrenoceptor alpha 2A): biochemical pActivity 4.96
- ADRB1 (adrenoceptor beta 1): biochemical pActivity 4.57
- ADRB2 (adrenoceptor beta 2): biochemical pActivity 4.58
- CASP1 (caspase 1): biochemical pActivity 4.5
- CASP6 (caspase 6): biochemical pActivity 5.72
- CASP7 (caspase 7): cellular pActivity 5.39
- CASP8 (caspase 8): biochemical pActivity 4.24
- CHRM2 (cholinergic receptor muscarinic 2): biochemical pActivity 5.34
- CRT: cellular pActivity 4.17
- CYP1A2 (cytochrome P450 family 1 subfamily A member 2): cellular pActivity 6.74
- DNAB: biochemical pActivity 4.96
- ERVW-4 (endogenous retrovirus group W member 4): biochemical pActivity 4.0
- ESR1 (estrogen receptor 1): biochemical pActivity 5.17
- GROL: biochemical pActivity 4.66
- GROS: biochemical pActivity 4.66
- HTR1A (5-hydroxytryptamine receptor 1A): biochemical pActivity 5.12
- KCNH2 (potassium voltage-gated channel subfamily H member 2): biochemical pActivity 4.7
- KDM4E (lysine demethylase 4E): biochemical pActivity 4.85
- KRT7 (keratin 7): other
- MAGEE1 (MAGE family member E1): biochemical pActivity 4.72
- MAOA (monoamine oxidase A): biochemical pActivity 4.12
- MAOB (monoamine oxidase B): biochemical pActivity 4.03
- NQO2 (N-ribosyldihydronicotinamide:quinone dehydrogenase 2): inhibitor; biochemical pActivity 5.12
- NSD1 (nuclear receptor binding SET domain protein 1): biochemical pActivity 5.75
- OPRM1 (opioid receptor mu 1): biochemical pActivity 4.58
- PDE3A (phosphodiesterase 3A): biochemical pActivity 5.1
- PDE4A (phosphodiesterase 4A): biochemical pActivity 4.79
- PDE4D (phosphodiesterase 4D): biochemical pActivity 4.92
- PGR (progesterone receptor): biochemical pActivity 4.76
- PTGS1 (prostaglandin-endoperoxide synthase 1): biochemical pActivity 5.48
- PTGS2 (prostaglandin-endoperoxide synthase 2): biochemical pActivity 4.68
- RAD51 (RAD51 recombinase): biochemical pActivity 5.93
- RAD52 (RAD52 DNA repair protein): biochemical pActivity 5.26
- SHMT2 (serine hydroxymethyltransferase 2): biochemical pActivity 6.36
- SLC6A2 (solute carrier family 6 member 2): biochemical pActivity 4.59
- SLC6A3 (solute carrier family 6 member 3): biochemical pActivity 4.72
- SLC6A4 (solute carrier family 6 member 4): biochemical pActivity 7.02; cellular pActivity 7.94
- THRB (thyroid hormone receptor beta): biochemical pActivity 4.65
- TST (thiosulfate sulfurtransferase): biochemical pActivity 5.54
